Disease: Charcot-Marie-Tooth disease dominant intermediate E
Species: Homo sapiens
Database: Rat Genome Database disease ontology annotations
Description: A Charcot-Marie-Tooth disease intermediate type that has material basis in heterozygous mutation in the INF2 gene on chromosome 14q32.
Identifier: DOID:0110205
Synonyms: autosomal dominant intermediate Charcot-Marie-Tooth disease type E; Charcot-Marie-Tooth disease-nephropathy syndrome; CHARCOT-MARIE-TOOTH NEUROPATHY WITH FOCAL SEGMENTAL GLOMERULONEPHRITIS; CMTDIE
Parent terms: is a Charcot-Marie-Tooth disease intermediate type; is a autosomal dominant disease
Evidence codes: IAGP association of genotype and phenotype

Genes annotated directly (1):
- INF2 (inverted formin 2): IAGP from ClinVar; IAGP from OMIM; IAGP from ClinVar PMID:16199547; 8 more
